# Developmental arithmetic disorder

Organism: Homo sapiens
Source: Enrichr library DisGeNET
Set type: genes associated with a disease
Resource: https://www.disgenet.org

Genes (11):
SQSTM1, GRN, VCP, TREM2, MAPT, CACNA1A, APP, PSEN1, TMEM106B, C9orf72, CHMP2B
